Disease: Tourette syndrome
Species: Homo sapiens
Database: GenCC gene-disease validity submissions
Identifier: MONDO:0007661

Genes (18):
- ADAMTS6 (ADAM metallopeptidase with thrombospondin type 1 motif 6): limited (unknown, Labcorp Genetics (formerly Invitae)) PMID:28472652
- PABPC5 (poly(A) binding protein cytoplasmic 5): limited (unknown, Labcorp Genetics (formerly Invitae)) PMID:23894120
- RACK1 (receptor for activated C kinase 1): limited (unknown, Labcorp Genetics (formerly Invitae)) PMID:28472652
- CNTN6 (contactin 6): limited (unknown, Labcorp Genetics (formerly Invitae)) PMID:28641109
- FAM120A (family with sequence similarity 120 member A): limited (unknown, Labcorp Genetics (formerly Invitae)) PMID:28472652
- AGPAT5 (1-acylglycerol-3-phosphate O-acyltransferase 5): limited (unknown, Labcorp Genetics (formerly Invitae)) PMID:28472652
- HMGXB3 (HMG-box containing 3): limited (unknown, Labcorp Genetics (formerly Invitae))
- SLITRK1 (SLIT and NTRK like family member 1): limited (autosomal dominant, Ambry Genetics); limited (autosomal dominant, PanelApp Australia) PMID:17304708 PMID:26317387
- HNRNPA0 (heterogeneous nuclear ribonucleoprotein A0): limited (unknown, Labcorp Genetics (formerly Invitae)) PMID:25716654 PMID:28472652
- CSNK1G3 (casein kinase 1 gamma 3): limited (unknown, Labcorp Genetics (formerly Invitae))
- TLN2 (talin 2): limited (unknown, Labcorp Genetics (formerly Invitae)) PMID:28472652
- SPRY2 (sprouty RTK signaling antagonist 2): limited (unknown, Labcorp Genetics (formerly Invitae)) PMID:28472652
- HDC (histidine decarboxylase): limited (autosomal dominant, Ambry Genetics); limited (unknown, Labcorp Genetics (formerly Invitae)) PMID:20445167 PMID:24411733
- NCBP1 (nuclear cap binding protein subunit 1): limited (unknown, Labcorp Genetics (formerly Invitae)) PMID:28472652
- PNKD (PNKD metallo-beta-lactamase domain containing): limited (autosomal dominant, Labcorp Genetics (formerly Invitae)) PMID:28894297
- GLIS3 (GLIS family zinc finger 3): limited (unknown, Labcorp Genetics (formerly Invitae)) PMID:28472652
- ANK3 (ankyrin 3): limited (unknown, Labcorp Genetics (formerly Invitae)) PMID:28472652
- FSCB (fibrous sheath CABYR binding protein): limited (unknown, Labcorp Genetics (formerly Invitae)) PMID:20427753

Shown not to apply (59):
- ZNF112 (zinc finger protein 112): no known disease relationship (unknown, Labcorp Genetics (formerly Invitae)) PMID:28472652
- KDM5B (lysine demethylase 5B): no known disease relationship (unknown, Labcorp Genetics (formerly Invitae)) PMID:28472652
- OR9I1 (olfactory receptor family 9 subfamily I member 1): no known disease relationship (unknown, Labcorp Genetics (formerly Invitae)) PMID:28472652
- CCDC7 (coiled-coil domain containing 7): no known disease relationship (unknown, Labcorp Genetics (formerly Invitae)) PMID:28472652
- FPR1 (formyl peptide receptor 1): no known disease relationship (unknown, Labcorp Genetics (formerly Invitae)) PMID:28472652
- ZNF385A (zinc finger protein 385A): no known disease relationship (unknown, Labcorp Genetics (formerly Invitae)) PMID:28472652
- LRP8 (LDL receptor related protein 8): no known disease relationship (unknown, Labcorp Genetics (formerly Invitae)) PMID:28472652
- HEPACAM2 (HEPACAM family member 2): no known disease relationship (unknown, Labcorp Genetics (formerly Invitae)) PMID:28472652
- ZC3H7A (zinc finger CCCH-type containing 7A): no known disease relationship (unknown, Labcorp Genetics (formerly Invitae)) PMID:28472652
- TNPO1 (transportin 1): no known disease relationship (unknown, Labcorp Genetics (formerly Invitae)) PMID:28472652
- AADAC (arylacetamide deacetylase): no known disease relationship (unknown, Labcorp Genetics (formerly Invitae)) PMID:20427753 PMID:29253601
- KLHL9 (kelch like family member 9): no known disease relationship (unknown, Labcorp Genetics (formerly Invitae)) PMID:28191890
- ARL8A (ARF like GTPase 8A): no known disease relationship (unknown, Labcorp Genetics (formerly Invitae)) PMID:28472652
- COL24A1 (collagen type XXIV alpha 1 chain): no known disease relationship (unknown, Labcorp Genetics (formerly Invitae)) PMID:28472652
- RICTOR (RPTOR independent companion of MTOR complex 2): no known disease relationship (unknown, Labcorp Genetics (formerly Invitae)) PMID:28608572
- ITPKB (inositol-trisphosphate 3-kinase B): no known disease relationship (unknown, Labcorp Genetics (formerly Invitae))
- MX2 (MX dynamin like GTPase 2): no known disease relationship (unknown, Labcorp Genetics (formerly Invitae)) PMID:28472652
- LLGL1 (LLGL scribble cell polarity complex component 1): no known disease relationship (unknown, Labcorp Genetics (formerly Invitae)) PMID:28472652
- NUP85 (nucleoporin 85): no known disease relationship (unknown, Labcorp Genetics (formerly Invitae))
- TP53BP2 (tumor protein p53 binding protein 2): no known disease relationship (unknown, Labcorp Genetics (formerly Invitae))
- GARIN4 (golgi associated RAB2 interactor family member 4): no known disease relationship (unknown, Labcorp Genetics (formerly Invitae)) PMID:28472652
- GOPC (golgi associated PDZ and coiled-coil motif containing): no known disease relationship (unknown, Labcorp Genetics (formerly Invitae))
- ETS1 (ETS proto-oncogene 1, transcription factor): no known disease relationship (unknown, Labcorp Genetics (formerly Invitae)) PMID:28472652
- MGAM (maltase-glucoamylase): no known disease relationship (unknown, Labcorp Genetics (formerly Invitae)) PMID:28472652
- LCN12 (lipocalin 12): no known disease relationship (unknown, Labcorp Genetics (formerly Invitae)) PMID:28472652
- KBTBD8 (kelch repeat and BTB domain containing 8): no known disease relationship (unknown, Labcorp Genetics (formerly Invitae)) PMID:28472652
- CDK12 (cyclin dependent kinase 12): no known disease relationship (unknown, Labcorp Genetics (formerly Invitae)) PMID:28472652 PMID:30333958
- GK2 (glycerol kinase 2): no known disease relationship (unknown, Labcorp Genetics (formerly Invitae)) PMID:28472652
- DBX1 (developing brain homeobox 1): no known disease relationship (unknown, Labcorp Genetics (formerly Invitae)) PMID:28472652
- OR4M1 (olfactory receptor family 4 subfamily M member 1): no known disease relationship (unknown, Labcorp Genetics (formerly Invitae)) PMID:28472652
- SLITRK1 : no known disease relationship (unknown, Labcorp Genetics (formerly Invitae)) PMID:16224024 PMID:18794888
- THBS3 (thrombospondin 3): no known disease relationship (unknown, Labcorp Genetics (formerly Invitae)) PMID:28472652
- SYNDIG1 (synapse differentiation inducing 1): no known disease relationship (unknown, Labcorp Genetics (formerly Invitae)) PMID:28472652
- COLGALT2 (collagen beta(1-O)galactosyltransferase 2): no known disease relationship (unknown, Labcorp Genetics (formerly Invitae)) PMID:28472652
- HDAC5 (histone deacetylase 5): no known disease relationship (unknown, Labcorp Genetics (formerly Invitae)) PMID:28472652
- TIGD2 (tigger transposable element derived 2): no known disease relationship (unknown, Labcorp Genetics (formerly Invitae)) PMID:28472652
- LSM11 (LSM11, U7 small nuclear RNA associated): no known disease relationship (unknown, Labcorp Genetics (formerly Invitae)) PMID:28472652
- NLRP11 (NLR family pyrin domain containing 11): no known disease relationship (unknown, Labcorp Genetics (formerly Invitae)) PMID:28472652
- CPEB3 (cytoplasmic polyadenylation element binding protein 3): no known disease relationship (unknown, Labcorp Genetics (formerly Invitae)) PMID:28472652
- ME2 (malic enzyme 2): no known disease relationship (unknown, Labcorp Genetics (formerly Invitae)) PMID:28472652
- PPWD1 (peptidylprolyl isomerase domain and WD repeat containing 1): no known disease relationship (unknown, Labcorp Genetics (formerly Invitae))
- ATL2 (atlastin GTPase 2): no known disease relationship (unknown, Labcorp Genetics (formerly Invitae)) PMID:28472652
- UBAP1 (ubiquitin associated protein 1): no known disease relationship (unknown, Labcorp Genetics (formerly Invitae)) PMID:28472652
- EVPL (envoplakin): no known disease relationship (unknown, Labcorp Genetics (formerly Invitae)) PMID:28472652
- ZNF37A (zinc finger protein 37A): no known disease relationship (unknown, Labcorp Genetics (formerly Invitae))
- NMRK1 (nicotinamide riboside kinase 1): no known disease relationship (unknown, Labcorp Genetics (formerly Invitae)) PMID:28472652
- PDP1 (pyruvate dehydrogenase phosphatase catalytic subunit 1): no known disease relationship (unknown, Labcorp Genetics (formerly Invitae)) PMID:28472652
- UNKL (unk like zinc finger): no known disease relationship (unknown, Labcorp Genetics (formerly Invitae)) PMID:28472652
- USP1 (ubiquitin specific peptidase 1): no known disease relationship (unknown, Labcorp Genetics (formerly Invitae)) PMID:28472652
- RFWD3 (ring finger and WD repeat domain 3): no known disease relationship (unknown, Labcorp Genetics (formerly Invitae)) PMID:28472652
- STRIP2 (striatin interacting protein 2): no known disease relationship (unknown, Labcorp Genetics (formerly Invitae)) PMID:28608572
- POM121L12 (POM121 transmembrane nucleoporin like 12): no known disease relationship (unknown, Labcorp Genetics (formerly Invitae)) PMID:2842652
- WNT7B (Wnt family member 7B): no known disease relationship (unknown, Labcorp Genetics (formerly Invitae)) PMID:28472652
- DENND5A (DENN domain containing 5A): no known disease relationship (unknown, Labcorp Genetics (formerly Invitae))
- TPX2 (TPX2 microtubule nucleation factor): no known disease relationship (unknown, Labcorp Genetics (formerly Invitae))
- ZNF23 (zinc finger protein 23): no known disease relationship (unknown, Labcorp Genetics (formerly Invitae))
- LYPD6 (LY6/PLAUR domain containing 6): no known disease relationship (unknown, Labcorp Genetics (formerly Invitae)) PMID:22085900 PMID:31055822
- ZNF799 (zinc finger protein 799): no known disease relationship (unknown, Labcorp Genetics (formerly Invitae))
- FBXO15 (F-box protein 15): no known disease relationship (unknown, Labcorp Genetics (formerly Invitae)) PMID:28135719 PMID:28472652
